# TG(14:0/20:3n6/20:3n6)

Organism: Homo sapiens
Source: Harmonizome dataset HMDB Metabolites of Enzymes
Set type: metabolite
Association: protein-metabolite associations by manual literature curation
Measurement: association by literature curation

Genes (34):
APOA1, APOA4, APOA5, APOB, APOC3, APOE, CD36, CEL, CES1, CETP, CPT1A, CPT1B, CPT2, DGAT1, DGAT2, LIPA, LIPC, LIPE, LIPF, LIPG, LPL, MGLL, MOGAT1, MOGAT2, MOGAT3,
MTTP, P4HB, PLB1, PNLIP, PNLIPRP1, PNLIPRP2, PNPLA3, PNPLA4, SLC27A1

Link: http://www.hmdb.ca/metabolites/HMDB42619
